Organism: Homo sapiens
Source: Enrichr library GO Molecular Function 2026
Set type: genes annotated to a Gene Ontology molecular function
Resource: http://www.geneontology.org/

Genes (49):
ERI2, ERI3, EXOSC7, NME7, CNOT6L, TATDN1, APLF, PNPT1, NOCT, POLRMT, NME1, POLD1, SUPV3L1, EXOSC3, PDE12, EXOSC5, REXO2, EXD1, WRN, CNOT7, EXOSC2, TRIR, MRE11, MYG1, NME8,
DIS3L, EXOSC4, TOE1, TREX2, NME5, EXOSC10, PARN, ERI1, REXO4, DIS3, POLG, USB1, CNOT6, EXOSC9, RAD9A, DIS3L2, TREX1, CNOT8, PNLDC1, PAN2, RAD50, APEX1, EXD2, ISG20

Gene set: 3'-5' Exonuclease Activity (GO:0008408)
